HIVEP3 (HIVEP zinc finger 3)
Homo sapiens, ChEA3 tissue library, fibroblast

Content: genes co-expressed with the factor in samples of this tissue

Co-expressed genes (300):
B4GALT1, TTLL5, AC091493.1, PCDH17, TRIM72, LRRC37A, RAB12, CACNA1E, LTB4R, ZNF414, SUZ12P1, LRRC4C, DLX6, USF1, HMGN1P14, CD3G, SCUBE1, FBXL17, DAW1, DPP6, EMX2, RP11-451G4.2, RSRC1, C16orf54, NOX4,
HTATSF1P1, SULT1A1, CDKL1, CFAP157, RPS3AP46, GPR35, PPIL6, SLC25A48, CELF5, PIGX, ZNF66, PPM1N, LMO3, ZNF652, MIA2, SLC26A4, MTHFD2P1, LLNLF-187D8.1, CACNA1A, MDGA2, SHROOM1, EFR3B, RHD, ZSWIM1, STRIP2,
GPLD1, STK31, RREB1, PGBD4, SLITRK4, CELF4, ZNF333, TRIM41, SSH1, BTBD9, AMER3, LYPD4, MS4A2, SFI1, UBTFL11, GDPGP1, TIMM50, DCUN1D3, TNIP3, KCNJ3, ELAVL3, ZNF578, BTBD7P1, ANKRD13D, SP110,
SPATA4, STUM, HSPA1B, BCDIN3D, CNKSR2, RP11-334E6.2, DNASE1, FMR1, KCNJ15, DOK2, MYOG, ZNF268, PCDHB1, LANCL3, MYO3B, KLHL30, SDC3, RP11-503N18.5, KCNMB1, RASD1, FMNL3, U2AF1L4, HNRNPA1P54, ATXN7, TIPE1,
FILIP1, GCM1, PDE11A, ZBTB20, ZC2HC1C, RP11-113I24.1, GRM3, PCDHGB6, PTGIR, RP5-994D16.11, HOXC12, UBTFL9, REPS2, HIF3A, GPR85, SRSF4, ENTPD1, MON1B, C11orf96, PER2, CXXC4, KIAA1210, RP11-93O17.2, MPZL3, ADNP,
RP11-44M6.3, TEX101, SHOX, ALG14, TNFRSF13C, MSX1, CEP152, RNF122, CSRNP1, METTL16, KXD1, VAMP2, CD226, CACNA1D, PFKFB3, PARD6B, HAUS5, ZFHX3, ZNF280B, CNR2, BTN3A2, MAPKBP1, MARVELD3, RP11-43P5.1, POU2F3,
TNFAIP3, SERAC1, NOS1AP, PCDH9, HOMER2, FGF8, SLITRK1, FAM184B, RAB2B, AC083899.1, ZNF320, RSKR, STAG2, PCNX2, CTD-2062F14.2, GPATCH2, NIFKP4, TNFRSF25, DAAM1, RP11-628J14.1, ZNF527, BIRC3, MAFF, PPARA, EGR3,
PDZRN4, XKR4, NR4A3, OLFML2B, FGF18, PRCP, PAX1, CASZ1, ARID3A, RP4-569D19.5, GABBR2, DPF3, PDGFA, HOOK3, KDM6B, COL10A1, GSG1L, KLLN, MMACHC, OPRK1, GUCY1A1, TSPAN7, PMEPA1, ERBB3, SIX3,
RP11-350G24.2, EMP2, BARX1, NOD2, TGFB3, SYT12, ASAP1, MOGAT3, NOG, KIF3B, EYA1, PDLIM3, NPAS3, FMO1, HINT3, CT55, PTPRE, MMP13, ZNF70, DENND4A, FOXP2, COL6A5, FGF12, DCLRE1C, STARD9,
FCGR2A, CCNC, LIPH, ZDHHC15, COL19A1, TOX4, RP11-38O23.4, DCP1A, GRIN2A, C9orf78, SYT14, CCNL1, ITGAX, FOSB, CCR4, H2BC26, TRPM4, MS4A10, ABC7-42418200C9.1, CADPS, RNASEH2B, NOCT, SRGAP2B, XIRP1, PLD5,
RP1-34L19.1, ATF3, ONECUT2, HEPACAM, CXCL13, FOXB1, RP11-154D6.2, ITPRIP, TIAL1, UBD, ZC3HAV1, ANKS4B, CAMK2B, C10orf67, OR2I1, ADAMTS4, NOL4, GJD2, KHDRBS2, AC002429.5, IGLV3-25, PEAK3, IL10RA, PKNOX2, SPATA17,
ZYG11A, CICP27, BAP1, BHLHE40, FADS3, BMP8B, HNRNPA1P40, ZNF688, KIAA1217, NKX3-1, ARHGEF26, LGI1, KAT8, IGLV1-44, RUNX2, IL5RA, USP27X, RPRD2, ERCC4, RRN3P3, SENP2, KRTAP5-4, GSAP, TNFSF13B, NFIC
